Organism: Caenorhabditis elegans
Source: Gene Ontology annotations
Aspect: molecular function
Evidence codes: IBA biological aspect of ancestor; IEA electronic annotation

Genes annotated directly (2):
- gdi-1: enables, IEA; IBA
- rep-1 (Rab proteins geranylgeranyltransferase component A 1): enables, IEA

GO term: Rab GDP-dissociation inhibitor activity
Prevents the dissociation of GDP from the small GTPase Rab, thereby preventing GTP from binding.
Identifier: GO:0005093
Parent terms: is a GDP-dissociation inhibitor activity
